increased mature rRNA level
Schizosaccharomyces pombe, PomBase single-locus phenotype annotations

A cell phenotype observed in the vegetative growth phase of the life cycle in which the amount of mature ribosomal RNA (rRNA) measured in a cell is higher than normal. Total rRNA or a specific rRNA may be affected.

Identifier: FYPO:0005507
Synonyms: increased mature ribosomal RNA level; increased mature rRNA level during vegetative growth
Parent terms: is a altered mature rRNA level during vegetative growth; is a increased ncRNA level during vegetative growth

Genes whose perturbation gives this phenotype (2):
- sre2 (membrane-tethered transcription factor): sre2delta (deletion, transcript expression level) PMID:23236291
- yox1 (MBF complex corepressor Yox1): yox1delta (deletion, transcript expression level) PMID:23236291
